# retinitis pigmentosa 93

Organism: Rattus norvegicus
Source: Rat Genome Database disease ontology annotations
Evidence codes: ISO sequence orthology

A retinitis pigmentosa characterized by mild to moderate rod-cone dystrophy with onset in the second or third decade of life. Patients have constricted visual fields with macular sparing and show mildly reduced visual acuity with mild to high myopia that has material basis in compound heterozygous mutation in the CC2D2A gene on chromosome 4p15.

Genes annotated directly (1):
- Cc2d2a (coiled-coil and C2 domain containing 2A): ISO from OMIM; ISO from ClinVar PMID:17576681

Identifier: DOID:0061105
Synonyms: RP93
Parent terms: is a autosomal recessive disease; is a retinitis pigmentosa
